Gene list: Endometrial_gland
Species: Homo sapiens
Database: Enrichr library Jensen TISSUES
Set type: genes or proteins expressed in a tissue or cell type
Resource: http://tissues.jensenlab.org/

Genes (10):
- CSH1 (chorionic somatomammotropin hormone 1)
- CSH2 (chorionic somatomammotropin hormone 2)
- LINC00339 (long independently transcribed non-coding RNA 339)
- MALRD1 (MAM and LDL receptor class A domain containing 1)
- MME (membrane metalloendopeptidase)
- PAEP (progestagen associated endometrial protein)
- PGR (progesterone receptor)
- RBM43 (RNA binding motif protein 43)
- WNT16 (Wnt family member 16)
- WNT7A (Wnt family member 7A)
